Metabolism: amino acid: breakdown
Caenorhabditis elegans, WormCat

Genes (36):
- bckd-1B (2-oxoisovalerate dehydrogenase subunit beta, mitochondrial)
- gcsh-2 (Glycine cleavage system H protein)
- ddo-2 (D-aspartate oxidase 2)
- alh-6 (Aldehyde dehydrogenase domain-containing protein;L-glutamate gamma-semialdehyde dehydrogenase)
- kmo-1 (Kynurenine 3-monooxygenase)
- ddo-1 (D-aspartate oxidase 1;FAD dependent oxidoreductase domain-containing protein)
- srdh-1 (L-serine deaminase)
- got-1.2 (Aspartate aminotransferase, cytoplasmic)
- tdo-2 (Tryptophan 2,3-dioxygenase)
- gcst-1 (Aminomethyltransferase)
- hpd-1 (4-hydroxyphenylpyruvate dioxygenase)
- uroc-1 (putative urocanate hydratase)
- fah-1 (Fumarylacetoacetase)
- F54D5.7 (putative glutaryl-CoA dehydrogenase, mitochondrial)
- T25B9.1 (Aminotransferase class I/classII large domain-containing protein)
- daao-1 (D-amino-acid oxidase)
- gcsh-1 (Glycine cleavage system H protein)
- B0250.5 (putative 3-hydroxyisobutyrate dehydrogenase, mitochondrial)
- haly-1 (Histidine ammonia-lyase)
- tatn-1 (Tyrosine aminotransferase)
- amdh-1 (putative imidazolonepropionase)
- agxt-1 (Alanine--glyoxylate aminotransferase)
- T09B4.8 (Alanine--glyoxylate aminotransferase 2, mitochondrial)
- got-2.2 (Aspartate aminotransferase)
- hgo-1 (Homogentisate 1,2-dioxygenase)
- gldc-1 (Glycine cleavage system P protein)
- Y51H7C.9 (Serine racemase)
- C31H2.4 (Putative protein C31H2.4)
- bcat-1 (Branched-chain-amino-acid aminotransferase, cytosolic)
- kynu-1 (Kynureninase)
- got-2.1 (Aspartate aminotransferase)
- afmd-1 (BD-FAE-like domain-containing protein)
- kmo-2 (FAD-binding domain-containing protein)
- qdpr-1 (Dihydropteridine reductase)
- argn-1 (Arginase)
- mccc-1 (Methylcrotonoyl-CoA carboxylase subunit alpha, mitochondrial)
